Gene set: Endometrial Carcinoma
Species: Homo sapiens
Database: Enrichr library DisGeNET
Set type: genes associated with a disease
Resource: https://www.disgenet.org

Genes (839):
ERCC2, NES, MSI1, LINC02523, TERC, DCC, CLDN3, ANG, ADM, GZMA, PLK1, CGB3, KITLG, ETF1, L1CAM, AQP1, LINC-ROR, FASLG, HNF4A, ENO1, SIX1, APRT, STS, SERPINF2, CDKN2A,
THBS1, GTF2H1, BBS2, TICAM2, DDR1, SEMA6A, MIR134, RUNX1, PTPRA, EBAG9, PIK3CB, CDK4, CTBP1, MCL1, NFKB1, TUBA1B, MBD2, ERVK-18, BMI1, TNFRSF11A, SATB2, PDIK1L, KLK8, CD82, EGR1,
MIR222, SOCS2, SULT2B1, MIR410, ERVV-2, CRP, PAWR, NOTCH1, CD44, NDC80, PRSS55, KCNH2, CYP3A7, ZFP36L1, CCND1, WNT2, MMP9, MIR130B, IL32, TGFA, ABCC1, AATF, RAP1GAP, NME1, WNT4,
PCDH10, FGF10, MIR4713HG, TUG1, TLR9, TRIM22, ATAD2, SGK1, VTRNA2-1, PSMD9, VPS51, MGMT, ESR1, MIR26A1, IL1B, ADH7, MUTYH, HSPB3, PLG, AURKA, XIAP, EPCAM, MMP3, TYMS, KLF9,
NCOA1, PTENP1, SOX9, ARMC3, SMUG1, CABLES1, PDGFD, NTN1, NUP62, MYC, GHRHR, GHSR, KDR, GGT2P, MIR182, MIR98, SEMA3B, SLPI, MACC1, CCND3, PER1, FOXO1, ERBB3, MIR23B, MIR200B,
EPHA8, ADIPOQ, FHIT, TNFRSF12A, GNRH2, MUL1, HSD17B2, AQP2, IGFBP3, MAP2K7, HOTAIR, GJB1, SIRT2, SUFU, AGA, SDHB, SST, GATD3B, COMT, TSNAX, AMH, PARP1, SIRT4, HGF, TOX4,
RAD21, CDX2, PLXNA3, POU5F1, AKT1, KHDRBS1, F2R, BARD1, NEURL1, DCTN6, MSN, LTA, PRB2, MIR204, WFDC2, TCEAL7, CD24, HPR, BAX, SMARCA1, DAB1, PLXNA1, IGF1R, DDT, GAS5,
CYP1A1, PPIA, TFF3, SNHG12, MIR181A2, MIR124-2, MIR34A, HSD3B1, VEGFB, F2RL3, CTSD, GNRH1, MDM2, CYP11A1, TIMP2, VEGFA, SPOP, HFE, SETD2, AGR2, LINC00824, GGT1, NEU1, GPI, LRP1,
DDIT3, CDKN1C, EZH2, SOX7, CDKN2B-AS1, RHOC, FOXA1, GATD3, LAMC1, ZFHX3, PAX2, COMMD3-BMI1, CXCR1, KRT19, PIK3CA, NTRK2, CXCR2, UBE2N, LASP1, CTNNB1, TCHP, PDGFRB, HAAO, MT-CO2, SPZ1,
NEDD4, IL6ST, WLS, THBS2, KIT, KISS1, ELOF1, SAI1, PTPN6, AURKB, CDC42SE2, HAND2-AS1, MECP2, FGF2, THADA, CADM1, ENTPD1, BHD, RAD50, SPAM1, MSH3, CDK8, SEMA3F, RNF43, CYP17A1,
RPL22, PWAR1, CCN3, PER2, MIR490, EGLN1, CASP7, SERPINE1, TFAP2C, PPP1R2C, UHRF1, URI1, HOXB13, PROK1, CYP1B1, KDM4B, FOXD3, ATM, SOAT1, MIR34B, GNE, PRKN, RASSF1, LNPEP, CCR7,
SIRT3, ATR, HSD3B2, RELB, TNF, MIR618, SNCG, MIR155, MMP26, RPL11, MIR337, CASP3, ATN1, CCDC54, NMU, RUNX3, PLEK, MIR944, BIRC5, STAT3, LRPPRC, CASC2, PAEP, PIWIL2, BST2,
PIK3R1, MRC1, PMS2, BHLHE41, ERAP1, MIR148A, NXT1, UGT2B7, JPH4, ADIPOR1, MSMB, STMN1, FGF9, MIR199B, RBP1, TGFB1, STAR, SALL4, CSF1, DDX53, CCL2, SMAD4, IGF2R, MTDH, ATF4,
TNFRSF10C, HSD17B4, FGFR2, LASP1NB, MRE11, HTRA1, DAB2, CHFR, MSR1, POLE, TCF4, RXFP3, UGT1A1, SLC12A9, CYP4F3, STC1, NCOA2, VIM, TNFSF12-TNFSF13, ERCC5, DYNLL2, MAL, MIR99A, S100A6, SMARCE1,
SDC1, FASN, SRA1, CCNE1, PPME1, EGF, MVP, MTHFR, SP1, HTC2, SUZ12, BCL10, DICER1, DKK3, CD9, GGTLC5P, ZEB1, HYAL2, FOXC1, NBR1, SCRIB, ST6GALNAC1, ZNRD2, CIB1, ABCB1,
GH1, HOXA11, FOSL2, SOX4, PRMT5, CAPN9, PCBP4, SH2B3, MALAT1, TIMP1, ERVW-1, TRIM27, MT1E, ERV3-1, EPHB2, MMP7, IL1A, HDAC9, TP73, GORASP2, SPP1, S100A4, ESR2, HYAL1, PGR,
TERF2, PIK3CD, MAX, MAPK3, BRD2, EZR, IL17A, KCNN4, TNK2, GPBAR1, INTS2, NR1H2, GGN, MIR203A, SULT1A1, AHR, FGF7, ARHGAP24, ERVK-20, LGR6, COPZ2, CREBBP, KLK4, RARB, EFEMP1,
CHEK2, HSD17B1, HYAL3, CLDN4, FEN1, AKT2, FH, FSTL1, NPM1, PSMD10, CYP3A4, LRG1, PGRMC1, APEX1, KDM4A, AKR1B1, BRD7, IL1RN, MIR214, CD163, IGFBP2, SERPINF1, INHA, MIR505, RB1,
CDKN2B, FAS, HTR1B, TNFSF10, AGTR1, LCN2, RPS6KA6, DCTN4, FGFR4, GRP, PTGS2, SPA17, LEF1, TGFB2, GAS6, SERPINB2, XPC, HAND2, ABCF2, SREBF1, AMHR2, CRISP2, CGRRF1, TAM, EIF2AK4,
RPL36A, GSTT1, PRKCA, CHD4, EEC1, CXCL1, CD68, AKR1B10, DENND1A, AGT, GSTM1, BUB1B, OPN1LW, CAV1, ROR2, ASCL2, C1GALT1C1, CXCR4, ABCC9, HPGDS, APBB3, NOS3, ANXA2, MMP14, SIRT6,
IGF1, FGF3, FOXP3, PIK3R2, FGF4, ADAMTS1, MIR152, CXCL12, CD274, GHRH, CCNB1, TERT, ALCAM, EFNA2, APOE, EMP2, ZIC2, NBN, HCRT, CDH1, MIR372, CTBP2, OLFM4, CYP19A1, PRDM2,
CBLL2, BIRC3, SIRT1, RBL2, ELF1, LPAR2, PSME3, SQSTM1, AKR1C1, SERPINA6, ETV5, TIMP3, LLGL1, MSH6, KLLN, TCF7L2, BRAF, SLC14A2, RBMX, MSH2, MMP2, GGTLC3, ETS1, SRD5A2, RARRES1,
WNT10B, MIR106B, TNKS2, INHBB, MUC4, SNAI1, TSPYL2, MLH1, DUSP6, EPHA2, SLC22A3, GPRC5A, ARTN, HSF1, PIK3CG, INSR, GNRHR, SRC, DGKA, SLC52A2, CYP2B6, CDH13, ESRRA, CIDEA, C1QBP,
TEAD4, TNFSF12, RXFP1, HSP90AA1, SMAD7, EIF4EBP1, FBXW7, KRAS, GSTP1, KISS1R, PRAP1, JAK1, CLU, RAF1, CAD, PPARD, RPL10, ANGPT2, APC, SRSF10, MIR183, MDM4, SULT2A1, PRKDC, TWIST1,
PCNA, NRIP1, CXCL2, MUC20, CGA, PSG2, ZHX2, GLI1, STK11, CASP8, IFI27, SULT1E1, YTHDC1, CTNNBIP1, MAP3K4, EP300, IL6R, IPO8, HSD17B7, TLR1, UTS2R, CEACAM1, BCL2, ANXA5, GPCPD1,
ZMYND10, MLH3, NID1, INHBE, AGPAT2, POLD1, PIGR, SIRT5, NUPR1, HES1, TMED7, AXIN1, ENOSF1, TSC1, SOX1, NR1I2, EGFR, PLAU, TSHZ1, DDX3X, PLAT, IGFBP6, FSD1, CSF2, ADIPOR2,
IGFBP7, MUC16, PPP2R1A, MYBL2, EDNRB, LPXN, CDKN1B, DNMT1, TGFB3, WWOX, FGF13, UCN, PDE7A, MIR31, ARRB1, CDK2, SOX3, NFE2L2, MIR145, KCNMA1, LPP, BRCA1, AR, DNMT3B, PRL,
MAP3K1, COL11A2, MIR1202, HSPA5, GPER1, TYMP, TBC1D9, TET2, TNFSF11, RBMXP1, ARID1A, CDC25C, H2AX, RNU1-1, PWAR4, ERRFI1, ITGA4, CALB1, PPARG, NR3C1, CUX1, MIR34C, GABPA, ACKR3, HTRA3,
BGN, DROSHA, KDM1A, MRPL28, SMAD2, CEACAM5, CGB5, GGTLC4P, ESRRB, ERBB2, THUMPD1, IFNB1, HNF1B, ASRGL1, CHEK1, PAX8, FST, RAC1, COX8A, FTO, MIR143, IGF2, PAG1, BAAT, OGG1,
HIF1A, MIG7, MIR663A, BDNF, TUSC7, PAK1, DCN, CHST3, SUB1, HRAS, EIF4E, TRAM1, FANCD2, AFDN, JAZF1, BAD, EDN1, RAB32, CTCFL, ERCC1, CTCF, FAS-AS1, ELAPOR1, MIR299, VCAN,
MC4R, HTRA2, FOS, OTUB1, MARCHF8, CCN1, SOCS3, HOXA10, NCOA3, CXCL8, SIRT7, FGF1, NDRG1, MIR205, LEPR, NEAT1, CAT, CRY1, LXN, KRT20, SOX2, NT5E, CSF1R, PROM1, MECOM,
CRH, IL6, MIR100, UGT2B17, NOTCH4, TGFBR2, P2RY2, NR0B2, ITK, TP53, MIR200C, HSD17B6, MAPK1, STARD13, SHBG, PTGES2, PTEN, PMS1, MET, CTNND1, SGSM3, ROR1, SUMO1, PKN1, GATA4,
MTA1, IL13, CDKN1A, LTF, LHCGR, LEP, PAK4, PRMT1, CXCL11, MTOR, AKR1C3, MARCKSL1, SPARC, IGFBP5, MACROD1, CCNA2, RPSA, CEACAM3, PGPEP1, CIRBP, IGFBP1, FSD1L, MRPL19, FLT4, MMP1,
MST1, XPA, CGB8, EPHB4, CEACAM7, DACH1, PTGER4, ELAVL2, SLC25A20, MIR129-2, TMED7-TICAM2, MIR503, BRCA2, MED15
